LHCGR
Homo sapiens, Harmonizome dataset Pathway Commons Protein-Protein Interactions

luteinizing hormone/choriogonadotropin receptor. This gene encodes the receptor for both luteinizing hormone and choriogonadotropin. This receptor belongs to the G-protein coupled receptor 1 family, and its activity is mediated by G proteins which activate adenylate cyclase. Mutations in this gene result in disorders of male secondary sexual character development, including familial male precocious puberty, also known as testotoxicosis, hypogonadotropic hypogonadism, Leydig cell adenoma with precocious puberty, and male pseudohermaphtoditism with Leydig cell hypoplasia. [provided by RefSeq, Jul 2008] (NCBI Entrez Gene Database, 3973)

Link: http://www.ncbi.nlm.nih.gov/gene/3973
Set type: interacting protein
Association: protein-protein associations from low-throughput or high-throughput protein-protein interaction data
Measurement: association by data aggregation

Genes (12):
ARF6 ARRB2 CANX CGA CGB8 CHST9 GIPC1 GNAI2 LHB MPG NHERF1 TSHR
